dihydropyrimidine dehydrogenase (NADP+) activity (GO:0017113)
Homo sapiens, miEAA, GO Annotations indirect mature

microRNAs (5):
hsa-miR-124-3p hsa-miR-27a-3p hsa-miR-27b-3p hsa-miR-302b-3p hsa-miR-494-5p
